Organism: Mus musculus
Source: Gene Ontology annotations
Aspect: biological process
Evidence codes: IMP mutant phenotype

Genes annotated directly (1):
- Irak3 (interleukin-1 receptor-associated kinase 3): involved in, IMP PMID:12150927

GO term: positive regulation of macrophage tolerance induction
Any process that increases the frequency, rate, or extent of B cell tolerance induction.
Identifier: GO:0010933
Parent terms: is a positive regulation of tolerance induction; is a regulation of macrophage tolerance induction
Regulates: positively regulates macrophage tolerance induction
